# response to xenobiotic stimulus

Organism: Aspergillus nidulans FGSC A4
Source: Gene Ontology annotations
Aspect: biological process
Evidence codes: IBA biological aspect of ancestor; IEA electronic annotation; IMP mutant phenotype

Any process that results in a change in state or activity of a cell or an organism (in terms of movement, secretion, enzyme production, gene expression, etc.) as a result of a stimulus from a xenobiotic, a compound foreign to the organism exposed to it. It may be synthesized by another organism (like ampicilin) or it can be a synthetic chemical.

Genes annotated directly (3):
- ANIA_07290 (PHF5 family protein): involved in, IEA
- apyA: involved in, IMP PMID:15255903
- creD: involved in, IMP PMID:15255903

Genes annotated directly: involved in, IBA (5):
ANIA_02241, ANIA_02242, ANIA_04118, ANIA_04120, ANIA_04268

Further genes annotated to more specific terms (2):
ANIA_04905, ANIA_06421

Identifier: GO:0009410
Parent terms: is a response to chemical
Child terms with annotated genes: cellular response to xenobiotic stimulus (2)
